TBX21 (T-box transcription factor 21) (part 1 of 6)
Homo sapiens, GTRD 20.06

Method: at least one ChIP-seq meta-cluster of the factor in the promoter, -1000 to +100 bp from the transcription start site

Bound genes (15263):
TXNRD1, SLC71A3P, SPOPL, SARM1, LINC02174, PIERCE1, ANKRD49, FZD3, TRIAP1, CLEC2D, ATP6AP1-DT, DHX58, BNIP3, ACCS, SORL1-AS1, MYL6B-AS1, LRRC37A3, EIF4G1, AL353708.1, TRMT13, CPNE2, LRRC41, AMZ2, ENSG00000257379, EHBP1,
RNU7-1, C1D, PDS5A, LINC01089, CD80, ZNF433-AS1, NUDT8, KLHDC8A, GSN, MIR3665, CCT7, TLR9, AC012213.2, ENOX2, IL12A, ENSG00000215483, RNF6, SFXN3, LOC105379350, RRS1, RPAP3, ENSG00000170089, RMDN1, ENSG00000230939, SLC50A1,
BAIAP3, BRME1, ENSG00000226074, CHRNA7, EIF4EBP3, PSMD14, DCAF8, KIF17, TMEM273, MEMO1, RNF41, DTX4, ENSG00000280987, PDK1, TUBA4B, PPP5C, RPF2, MIR100HG, B4GALT3, AK9, ARPC4, ENSG00000232912, ANKS6, KNTC1, KIF16B,
LINC01572, LTV1, PAICS, LIPA, SLCO3A1, UXT, FICD, ANPEP, ZMAT1, CFAP69P1, AP003119.3, INPP5E, SETD1A, KCNIP2, ENSG00000263809, RPS6KA4, GEMIN2, ENSG00000267280, GSPT1, ENSG00000259347, HLCS, DYNC1LI2, KIF18B, ENSG00000223635, ZKSCAN5,
CTR9, FBXL19-AS1, SERINC5, CASP9, ENSG00000250222, FAN1, SFTA3, HRAS, TPM3, MAP9, GSTA4, EDEM1, METTL8, RGS1, ATG10, CYTOR, CEP126, PRRT1, GPR146, RLF, UTS2B, AL121845.4, LL0XNC01-250H12.3, LINC02733, RNFT1-DT,
STAG3L4, AL512506.1, AL355994.3, ENSG00000266202, STAG3, TXNDC17, RPRD1B, COPA, ZNF271P, SAP18P1, IL5, TAF9, RIOK1, PCGF2, APOBR, TPMT, GRIN2C, TRIM45, STAG3L5P, CDC42EP5, C2, DMKN, LINC01600, CCSAP, STX16,
AC002368.1, UQCRB-AS1, RPS17, GNA12, AGFG1, DDX49, FTSJ3, E4F1, AC008966.2, BCDIN3D-AS1, SLC35A3, ID2, MZT2B, NSMAF, CFAP298-TCP10L, ENSG00000272053, MYBL1, RN7SL2, MIR599, NDUFB6, KIF2A, TMEM41B, F12, KCNMB4, AC008750.4,
ENSG00000280326, ZNF473, AL672277.1, ZCCHC2, RPL21, SLC16A3, PLEKHA6, XRCC5, NSL1, TRAPPC2B, SNORA50C, CHMP4B, ENSG00000229388, ENSG00000275386, ENSG00000242073, RCE1, LIG1, MCRS1, AL135905.1, METTL26, C15orf61, RPL11, PYM1, PACSIN1, AC013394.1,
GYS1, ENSG00000265451, ENSG00000272888, H4C2, MRPL20-AS1, DAP-DT, EID3, CLTC, AUNIP, ENSG00000177418, ODF2L, TMEM63A, LRRC1, DOCK4, PSMC1, ENSG00000240429, PLA1A, FPGT-TNNI3K, NOL8, STUM, FIP1L1, CAMK2D, IGSF3, MIR1207, PDE8A,
TACC1, EFCAB7, YPEL3, AP1B1, MYCBP2, ZNF280B, RNF123, ENSG00000260828, GGA3, HSPBAP1, ENSG00000268889, CPNE8, MCEE, CAB39, SLC4A11, CDKN3, THEM4, ACBD3, ZNF772, COX10, WIPI1, PDIA3, PIPOX, AL449423.1, GANAB,
ENSG00000271500, FAAP24, DUSP10, WDR26, EIF2B2, AC005523.1, GTF2A2, NDUFAF1, ERP29, CRACR2A, PARP10, RNF43, MARCHF7, AC114956.1, AL133396.2, TPRKB, NPRL2, RPL27, C5orf34, SNORC, ATP6V0B, C3orf62, ATP6V1G2, ENSG00000254233, TXN2,
RPP30, AL357078.1, MREG, EHMT1, LINC00881, ABHD11, HERC2P9, HDAC5, SMIM14, Z97653.1, NSMCE2, PDE2A-AS1, MAST1, CDC20-DT, LAMB3, KLF5, AC125613.1, SETD6, FAM218A, ENSG00000233108, SCN3B, ENSG00000259115, CCDC7, ABHD14B, COG7,
SIK3, C3orf52, CAMK1, AL136369.2, CRLF3, NKAPD1, ENSG00000223799, TMPO-AS1, BRD7, MRPL34, OPN3, APPBP2, ENSG00000227227, NEK1, YIPF2, TATDN1, DHCR24, KPNA3, CPAP, PPP1R13L, DCAF8-DT, POLR1E, TUBA4A, PARD6B, PPP5D1P,
CEBPB, DGAT2, ANKS1B, TMEM127, SLK, UBXN6, TZMP1, POFUT4, ARHGEF37, DPM2, G3BP1, RN7SL632P, PRDX2, ENSG00000215464, ZNF503-AS1, PMPCA, ENSG00000242337, PI4K2A, PGD, KCNK15, AC243585.2, LPCAT4, GRIPAP1, FMNL2, LOC124904154,
GIN1, TUBGCP6, C1orf50, ENSG00000267477, ABLIM2, SRP9, TBC1D10A, ADNP, ENSG00000246263, ENSG00000253172, DDX11, ENSG00000064489, TIMM50, PES1, FBXL14, RBM4, ENSG00000278896, GIT1, AL359710.1, WDR7, MIR210, TMEM150A, HAUS5-DT, EVI2B, AC012615.1,
TYRO3, SLC37A1, AC016027.1, ZNF578, ZNF263, COX8A, ENSG00000224032, CLINT1, SIAH1, AL513314.1, TICAM1, EGF, MTMR12, INO80E, POLR3D, SOS1, FUT8, EXOSC4, TAX1BP3, NPAT, SERPINI1, ZNF790, ATP10A, MDH1B, HLA-E,
LMNB1, SLC26A2, STX8, IREB2, SLC37A3, GTF2A1-AS1, TKTL1, GADD45GIP1, AL450267.1, H6PD, CCL27, ALG1, ITGB8, MIR583, FBXW9, BNIP3P39, UPF3A, ZNF671, GTF2H5, AL357033.3, SRRM1, ZNF778-DT, MAPK9, RPL15, ABLIM1,
ADRM1, DHX38, WDR77, TMEM169, AC003991.1, MIR6068, ZNF559-ZNF177, ENSG00000280414, PPT1, PPFIA1, RCL1, SLA2, SNRPD2, SNHG3, MRPS18C, SUCO, MTPN, SPACA6, TFEB, CXCR3, RPL21P130, EXOSC5, KCNA2, LYL1, PRDX6,
TMPOP2, ENO2, MGC12916, ENSG00000278077, MRPL52, SEC1P, AL590644.1, HILPDA-AS1, P2RX4, YEATS4, RNF217, ENSG00000256164, SWAP70, SELENOW, AL136368.1, SELENOT, SEZ6L2, EIF2A, LINC02328, ENSG00000274922, TMEM87B, AL157813.1, PSMD12, FOSL2, AC004908.2,
FGF14-IT1, ECE1-AS1, PSMA3, LOC124900452, DENND1A, PIKFYVE, DNAJC1, KTN1-AS1, NUTF2, PTPRC, DNAJB5, AC126773.6, ING2-DT, MYEOV, AVL9, LINC02609, AL035701.1, CFAP263, ENO3, PTCD1, PPM1A, BTN2A3P, SPAG7, POLR2K, SART1,
CEP15, ERI1, TMEM217, MRPL21, KDM1A, FER1L4, RABL2A, GFAP, ZNF142, FNBP1, ENSG00000260219, VPS33B-DT, CDIPTOSP, ZNF512, ENSG00000259273, AP002478.2, ENHO, LOC124900536, AC093916.1, TDP2, PLGRKT, TIMM10, BAG3, RBM15B, CHRNA1,
TMEM94, SPECC1L-ADORA2A, KCNG3, TCP11, BORCS7, ALAD, CTBP1, EXOC4, UBR4, HSPD1, PLPP6, COPS8-DT, H3C10, ZFAND2A-DT, LACTB2-AS1, ZGPAT, ENSG00000250740, BCAS3, ZCCHC4, ENSG00000259953, ENSG00000279539, ROR1, CCDC50, CCNG2, MLKL,
CSNK2B, NUP98, MIF, FAM124B, SLC3A2, ARHGEF38, NUP133, GABRA4, PDZD2, NOL4L, FCHSD2, CCT6B, RAI1, EGLN3, STX18-AS1, FANCD2, RNA5SP283, CIPC, RNU6-822P, AKAP5, TMEM185A, WDR17, CENPQ, C20orf204, UBE2G2,
YIPF6, AC021491.1, TTC9C, AL353622.2, LINC00847, METTL14-DT, DDX39A, COQ10B, DFFB, SERF2, RERE, EOMES, ZNF561, NTNG2, DRC1, CIP2A, ENSG00000167774, DNAJB12, ENSG00000259918, EMID1, KLHL18, RORA-AS1, SATB2-AS1, ARL6IP5, LOC124900558,
MACROH2A1, ZFYVE28, INTS6, CLIP2, MICALL1, ZDHHC3, PPP2CB, AL358781.1, PPT2, NACC1, TPM1, LINC01128, ENSG00000239280, SLC34A1, TMEM140, NUFIP2, OS9, CLEC2B, MIR7845, PURG, ZCCHC10, SAFB, RNA5SP184, ENSG00000258658, AC011455.1,
ENSG00000267740, RIPPLY1, POP5, BMPR1A, IFI16, RASSF1, C8orf82, AC016877.3, CDC25C, SDF4, ENSG00000253335, ENSG00000260342, ENSG00000259164, ARL6IP6, DHFR2, EXD3, AC009133.4, FBXO11, COX4I1, ENSG00000180019, KLF2P2, HYKK, ZNF736, TMTC1, BABAM1,
PSORS1C1, TOB2, G3BP2, PACRGL, RABL3, DYNLL1, AC010205.1, RPL36AP11, RHBDD1, EMC9, RPL7AP74, GSTZ1, CALCOCO1, PMM1, SMIM13, PIGO-AS1, ENSG00000271855, TMEM135, POC1A, RPL36A, TREML2, EXTL1, ZNF547, APBB1, CEBPA-DT,
ENSG00000244153, LACTB, GMPPA, TOM1L2, INTS15, RNF166, VSIR, ACOX3, MAGOHB, STK16, LINC00662, ERG28, ANKRD33BP1, SUMO2, SLC25A27, RN7SL3, GNAS, ALG9, HMGB1, C1QL3, CAPN12, AGPAT1, SLC30A1, CDS1, TLR1,
DPYSL3, ENSG00000263370, ENSG00000272617, LRRC43, ENSG00000231304, INCA1, SPATA41, ENSG00000250250, ENSG00000236118, ZNF441, GRHL3, CNPPD1, ZNF767P, ULK4, TIMP1, SLC25A6, TPRG1, RNFT1, ARMC7, GPR19, ABL2, SNAP23, FSD2, RPRM, MICOS13,
SNORD46, RPL18, RPL27P3, XAB2, ZNF426-DT, IGLV3-9, FAM177B, SESTD1, ACADS, EFHC2, AOPEP, LILRB1, TCAM1P, PSMD3, FAM157A, CPB2-AS1, SLC6A4, AP4M1, WASF2, M6PR, DCTPP1, TEDC2, CFAP300, AC027644.3, LINC00869,
ENSG00000226440, CSF2, SAT1-DT, TSNARE1, RNU6-62P, AC087289.2, ETV5, ACAP1, TRMT11, ENSG00000253633, ZSCAN18, MYO7B, AC104389.5, OSER1, WHAMM, RN7SL30P, LOC124906892, COQ8A, AC005972.3, CD47, GUSBP5, DNASE1, ANKIB1, ENSG00000223546, MOB1B,
ZSCAN25, ENSG00000256966, CASKIN2, SMG6, RARG, PIK3C3, ENSG00000279140, ENSG00000273106, GRB2, RAB35-AS1, COPS7B, AL121748.1, CRTC2, PHB2, AC020659.2, PROSER3, NUDT3, S100A6, DAAM1, DIAPH3, COA4, AL442638.1, FKBP14, PSMB8, MAP2K2,
CHCHD6, SYNDIG1L, KLHL12, ENSG00000225642, URB1, FUCA1, LINC02391, ENSG00000250644, UBL7, MIX23, RNVU1-21, TDRKH-AS1, CATSPER1, AC105105.1, PDZD11, BPGM, SIDT2, PPM1D, PMAIP1, SNU13, BASP1-AS1, EDRF1-DT, BOD1L1, C8G, CD74,
AXIN2, MISP3, KCNB1, LOC124901990, SLC2A3, OSTF1, LINC02273, ZNF536, AC023790.2, ATAD3B, NOS3, RNASE4, RN7SL395P, PTGES3, CEPT1, RASA1, TIMM8A, WASH5P, AC074050.2, MTERF3, RFFL, SEMA5B, MIPEPP3, PNMA8C, ENSG00000259132,
COQ4, RPS10, BDH1, CD28, OXCT1, TAB1, AL133268.3, AC074029.3, TRMT5, TMEM64, CBX5, CHPT1, CHLSN, TCAF1, PSMC3IP, PPP2R2B, H2BC17, ZNF852, TBC1D24, QPCT, RPL30P12, FADD, CPEB3, TRADD, DNAL1,
AP001267.2, TECTA, AC007278.1, NAP1L4, PIDD1, CFAP54, GOLGA7B-DT, AC015819.2, SNRK, PPP6C, MTCH2P2, ROBO1, RRP7A, CACNB4, BAK1, ATG7, AP000347.2, BCAP31, CEP85L, ENSG00000273269, ZNF200, BUB1B, SNHG7, INPP4A, TMEM266,
PLXNA3, NUP153, PREX1, TSPYL1, RBM19, ENSG00000279631, SLC27A2, MIR3649, DLAT, MINDY2, POLR2M, MOB3B, ANKRD37, RN7SL521P, KIZ, CHMP7, NR1H2, HAUS2, GIMAP2, TMEM205, RNU6-403P, TXNIP, PRXL2C, C3AR1, ENSG00000265469,
NEIL3, RBM8A, QTRT2, CYBA, MLF2, ENSG00000249673, SEC63, ZNF765, POGK, SLC41A2, GADD45B, ENSG00000225259, PHF20L1, TMX3, PEX3, TTLL11, TRIM39, RNU7-27P, ENSG00000259242, RPL7A, PRDM10-DT, STAG2, CPLX1, CACNA1H, ENSG00000280304,
XRN2, PIGL, ENSG00000228262, ANKRD44-AS1, SURF2, FSIP1, UQCRB, CC2D2B, NSUN7, VNN2, TMBIM4, STXBP4, TRIM31, AGRN, ACADVL, ZNF519, DEF8, HOXB5, POLG-DT, SQSTM1, MPC2, AC007106.1, PATZ1, STX16-NPEPL1, LINC03034,
TAPBP, DDX19A-DT, ACAD11, KRT85, ENSG00000243491, MIR4500HG, FH, PECR, MDN1, RAMP2, RPEL1, CAPZA2, FAF1, INPP5B, SPSB3, ENSG00000280367, NUP62, RNU5E-6P, ZBTB25, TOGARAM1, MIR4531, MPG, AC068987.2, LINC01531, PSMD6,
SBF1, TRRAP, CDC42EP4, SMC5, TARS3, TIMM22, ENSG00000226510, AP001107.5, VCP, CAPZA1, AC022726.1, AC099063.1, YPEL5, AC021016.3, RRN3, SERPINE1, ZNF487, CD274, ENPP2, MIR4471, AC044849.1, ENSG00000226025, ZNF230, BST2, MIR193A,
ATF6, HNRNPUL1, FAM86EP, SCNN1A, ENSG00000280014, AC002480.4, HECA, ENSG00000255921, UBASH3A, TWSG1, SEC24B-AS1, PEX13, KLHL7, TRIM13, DIS3L, BMF, CRYM, ADTRP, MSN, SPCS3-AS1, LRRC3-DT, BARD1, SDF2L1, SNX11, LRRIQ3,
MIDEAS, CRMP1, ENSG00000239207, FAM47E-STBD1, ENSG00000273571, MCM4, ENSG00000261348, TRAV6, LINC01011, AL450992.1, H3C11, ENSG00000248925, ZNF793, JTB, CCNYL1, HARS1, GIRGL, LOC101928053, LEF1, DYM, LENG8-AS1, TMEM186, ENSG00000262619, MALT1, ENSG00000228261,
H1-2, CADM1, LOC127814295, LOC102724159, ENSG00000254610, PPFIA3, POLB, CCDC86P2, GRAMD1A, ZNF700, ENSG00000263709, NUGGC, TGFB1, HSPA14, KCTD10, SMCHD1, METRNL, EXOC3, UHMK1, UTP6, ZFP3, PRAMENP, ZNF260, DENND2B, ADORA2A,
MOB1A, ENSG00000231207, ENSG00000175841, AC051619.6, MIR378D2HG, SNRPD3, ENSG00000271538, KIAA1549, SMCO4, PSMA5, TRAV21, ZNF248, PPP1R14B, CEP57, GINS2, IL4, AC084125.3, MAML2, SAT1, TRAV8-3, SCARB1, ENSG00000257155, NR2F6, BCL6, ZNF624,
MGAT5, BNIP1, CCDC144CP, MBD1, ENSG00000259054, MIR4479, LRP2BP, ENSG00000273537, NARS2, KLHL6, B3GAT3, MIR9-1HG, SATB1, PRKAB2, GTPBP3, PEX39, ENSG00000272057, LINC01891, CCDC88C-DT, AKNA, ZNF101, ENSG00000228616, ERCC6L2, TRPV3, AP2B1,
AC090587.2, RPS6KA3, ATP5F1B, RPS20, TUBB2A, ANGPTL4, STOML1, GRPEL1, CPS1, DNAJC16, PCOLCE, ACTR2, RNU5E-1, AP000426.1, TRAPPC8, SLC26A11, MRPL3, CYB561D1, TRDMT1, NKAP, HIF1AN, BLMH, DST, NAXE, TRAJ22,
LSR, EIF2S3, PEPD, NKAIN4, SNRNP25, EVA1C, ENSG00000255236, ENSG00000271888, ENSG00000239944, COMMD1, SOCS2, AP1S3, SLC25A38, ENSG00000255054, MYO15A, SEPTIN7P1, A2M-AS1, ENSG00000254314, CDC123, B4GALT6, GPBP1L1, PURA, NDUFAF4, AC127002.2, CFAP68,
H1-3, TRABD-AS1, TMT1A, TSNAX-DT, ALG12, HTATIP2, ANKRD40, ZNF594, CARNMT1, ENSG00000256646, CD27, DCUN1D2, ZNF561-AS1, AC009812.1, NAMPT-AS1, ZNF460-AS1, TAOK2, RN7SKP114, ERGIC2, RALGPS1, NARS1, ENSG00000230866, RLBP1, LINC02014, RNU6-193P,
TOMM5, GALK1, HELB, AC111170.1, LETM1, MRPL30, DHX15, ARHGEF3, RANBP9, ENSG00000273432, SMPD4BP, NDUFS1, AL645924.1, ENSG00000267519, UPP2, FZR1, COX7A2, DNAJC10, ARAF, TRIM67, CROCCP2, AC109347.2, ENSG00000279613, ENSG00000244036, LOC124906377,
LINC01280, PRELID3A, C17orf67, PSMA6, ENSG00000267827, CNTN4, H3P33, LINC02611, HPRT1, SFI1, IL5RA, AL031665.2, TNFRSF25, EGOT, RPL18A, TSTD2, PER3, WDHD1, ST7L, RBM12, IL12RB1, SLX4IP, GNPDA1, AGTPBP1, OARD1,
ZDHHC14, DPP8, TMEM218, CHN1, PKD1, LINC01145, CACNA1D, ZC2HC1C, HDHD5-AS1, CPNE1, HPSE, FBXW2, MIS18A, ANKRD26, PGGT1B, GDF11, PRSS23, BBS1, RHOH, GSE1, ENSG00000224467, ITSN2, PKP3, COXFA4L2, TFDP2,
ABCD2, IRF2BP1, EGR1, CAPNS1, SUGP2, ENSG00000252139, HIPK1-AS1, SOX8, RPL13P5, MAP3K10, ENSG00000249881, C19orf44, ENSG00000254692, ENSG00000105694, RUMY2, KATNAL2, PISD, CHKA, BCAR3, WDTC1, ENSG00000260274, TRAV20, SSR4, HSP90AA1, RTRAF,
GCC2, APEH, SCAF11, PALD1, AGBL5, LOC105377134, ITGA1, PPIG, LDLRAD4-AS3, SGPP2, LIMK1, GOLM2, MEST, ENSG00000247735, ENSG00000273189, PARP14, APOL1, HOXB6, RNU6ATAC, HNRNPA3, LINC01558, ZNG1A, TRBV7-7, FLVCR2, HMOX2,
YY1, AL162713.1, ZNF862, PLCG1, TTC9-DT, ENSG00000227540, FBXO25, MAP3K2, ENSG00000229766, FNBP4, CNOT10, CEP152, USP53, PITPNA, IFNA2, DHTKD1, NFS1, HINT1, PSMC3P1, ENSG00000203497, PCNT, PEX5, RASAL3, USP24, ENSG00000228265,
RER1, GLO1, RHPN1, MVK, GPR171, ENSG00000254450, WIPI2, EXOSC7, SLC35D2, NDUFB9, SRSF5, NTMT1, CD40LG, CIRBP, RCHY1, ANAPC15, INAVA, SLBP, CASP10, DSN1, AC004825.2, HECTD4, PTOV1-AS1, ENSG00000267699, NFAT5,
CTDSPL2, MAN2A2, SCFD2, ABCA3, AC090506.1, RPS6KB1, SLC11A2, SLC12A9, AL158211.2, DIAPH1, DZIP1L, SIPA1L1, ENSG00000260031, ENSG00000283143, RILPL2, PSMD7, CES1, SDCBP2-AS1, RPL28, WDSUB1, C14orf93, Z83851.2, MAP4, SLC25A22, H1-1,
COPZ2, ENSG00000233058, TYW3, C15orf40, LOC100505942, AP001372.1, VPS16, DTD2, C2orf69, PRKCE, AC005618.1, GTF3C6, RAPGEFL1, PPP6R3, ENSG00000235013, SBNO1-AS1, ENSG00000255517, RAB33A, RAB8B, SMIM2-AS1, LOC124904634, ENSG00000253445, BIRC2, ENSG00000260678, AC007375.3,
FKBP5, AC100778.3, ACSL6, BORCS8, Z94721.1, KLF7, CEBPA, ALAS1, LINC02366, VPS13B, FEZ2, CEP295, EEF1A1, ERLIN1, ENSG00000247903, AC016405.2, ZNF8-ERVK3-1, PTPN11, LRRC2, ANKMY2, LOXL1-AS1, TBC1D3P7, YWHAG, IRGQ, EEA1,
AC099811.5, LINC02777, ZNF165, LOC124904890, EBPL, ZBTB9, MT2A, DUSP7, ENSG00000202360, RNU6-883P, AP1M1, ESRP1, AC099541.1, ENSG00000256500, MROH1, AMD1, SNORD43, COIL, ARHGAP4, ING1, IL9R, NINJ2-AS1, MED9, SS18, POLR2C,
ARPP19, TUB, AGO3, TBC1D4, ETS2, DPH5-DT, EFR3B, AC009118.2, CLTCL1, THOC5, PNISR, ZNF821, TTC14-DT, PXT1, UBXN10, ENSG00000283208, ZNF266, AC022098.4, PHF3, GLG1, ENSG00000225720, SMARCA2, PHC2, VAMP4, MAP4K3,
CCDC92, AC026523.1, NOP56, RAB11B-AS1, CASS4, BCAR1, TMEM250, TMCC2, PET100, MBOAT1, SLC9A7, WDR83, CSF1R, AC019254.1, IPO9, BANK1, TTBK1, NFIC, CMPK2, ASPH, ATOX1, ENSG00000279789, HCP5, AC005342.1, DLX4,
OSCP1, SNORD35B, C4BPB, WDFY1, CEBPZ, HEATR4, RPL23, ZBTB4, CASP8, BMP2K, ENSG00000235636, FBXO22, AC010761.5, LINC01003, AL021578.1, ZNF256, CMAS, TMEM167B, FLNA, TCTN1, TRIP4, MFN1, AL135818.1, ADPGK, ENSG00000217643,
GORASP2, ALKBH3-AS1, NCOR1, GBP2, HMGN4, ATP5F1D, ADGRB3, DCTN6-DT, TMEM30A-DT, VASP, NOMO2, MICB, HOMER1, JRKL, SMC1A, JTB-DT, UNC119, PRKAR2B, ENSG00000258623, ENSG00000258186, MRPS15, RNU6-797P, TSHZ1, CILP, GPSM3,
PTTG1IP, IWS1, RGCC, JPX, ENSG00000279742, AC002470.1, ENSG00000272921, NRP2, LETMD1, PBX2, IDNK, LINC00515, ENSG00000279320, ENSG00000273015, ETFA, MDK, SLC39A7, LAMTOR3, TLR5, G2E3, PPP1R3D, ARHGAP18, N4BP2L2, KAT2B, ZDBF2,
SEZ6, ENSG00000267340, SLC26A4, ENSG00000278144, ENSG00000226067, AK2, POLG, SNORD101, SRPK1, ING5, PCDH9, PIH1D2, AARSD1, NEMP2-DT, INHBE, PI4KA, KAT6A, CNTN2, CORO1B, VCPKMT, ENSG00000260669, LINC02798, GALNT6, PREPL, MIR550B1,
PDS5B, SLC66A1, CPNE7, MLLT1, OSGEP, ASPM, EDF1, RN7SKP127, CMC2, ENSG00000231881, ENSG00000261215, ZNF254, TMEM168, IRF2BP2, CASP3, ANKRD12, RNU6-266P, MBD4, LINC00629, DHH-AS1, SEC61G, KIR2DL4, AC132872.1, SLC10A3, ZFP90,
FBXL5, H2AC6, CDC27, MANEA, TIMP2, SECISBP2, GPCPD1, HDAC11-AS1, ITPKB-IT1, ENSG00000188086, CANX, CXXC4, RHOT2, AC008894.1, TMEM266-AS1, ENPP3, NDE1, ENSG00000270344, RHEX, HIRIP3, NMBR, BAP1, SCRT1, DOP1A, AC010319.5,
GALK2, CUL4A, ZNF517, UBA5, SMARCAD1-DT, TRGV2, NFATC1, CACFD1, CDRT15P3, ZNF446, POLR3G, CYP1B1-AS1, SNORA44, ENSG00000214772, GCSH, STAT4, IL2RA, TRBVB, RECQL5, RDX, SIMC1, HIVEP2, RAB5IF, ENSG00000257839, SMARCAD1,
OSGEPL1, AL023806.1, AMN1-AS1, AQP11, AC004771.3, DCLRE1A, CREBZF, TFB2M, AC079305.1, AP003392.4, AIM2, TSPAN4, CIAO1, ENSG00000272677, ST8SIA1, AHI1-DT, NDC1, REPS2, ENSG00000172014, DHFR, NFIX, PROX1-AS1, RNA5SP240, MYH9-DT, ARMC8,
SKA2, STAP1, ZNF764, NTAQ1, RASGRP1, BZW1-AS1, CUTA, LOC730098, AC122688.2, DXO, SLC4A8, YIPF1, H3C1, MARCHF3, HPF1, ENSG00000255093, DOC2A, ADAR, KRCC1, AP2S1, FNTA, PACS2, ENSG00000187534, RPL13AP27, AC010333.3,
PDXK, CNR2, RPS26, SMIM36, ROCK1, RNU6-316P, EIF2D, IFI27L2, VAV3, LINC01252, ENSG00000227262, PDLIM5, FMR1-AS1, MIR4777, ZNF416, RNU6-864P, GNB1, NUDT21, PIK3AP1, THAP3, FAM174C, CES2, MIR3124, TXNDC15, THADA,
ENSG00000260213, COPS8, CSAD, TTI2, BTG2-DT, CASC2, STK35, ENSG00000203804, TM2D1, KLC2, RPS26P59, PLK4, CHRNE, NSUN3, FLG-AS1, AL592494.2, HISLA, NDUFC1, TOMM7, USPL1, GIHCG, ENSG00000270299, LINC01229, ENSG00000232375, EFNB2,
NFX1, EIF4ENIF1, TTC32, ENSG00000169093, HPS6, ENSG00000237193, PPFIBP2, ZNF71, RNA5SP298, MFSD11, TBC1D17, RAB28, ZNF292, ZNF774, CCNL2, GPR141, MNDA, YTHDC2, USP1, ENSG00000281760, EBP, CD82, PRR12, VKORC1L1, ASB1,
ENSG00000273184, NCEH1, TRMT61B, ZKSCAN4, LINC01348, ENSG00000274381, PDXDC2P-NPIPB14P, TBL2, AL391863.2, ENSG00000272086, CLIC4, BARX1-DT, RNF138, METTL2B, ENSG00000226664, PLA2G4C, NBEAL2, CLYBL, RC3H2, NDUFV2-AS1, RCOR3, ENSG00000267001, MRPL2, LARS2, OSCAR,
TLN1, PHACTR2, ENSG00000214999, CCRL2, ILRUN, RNF2, MAP4K2, HSD17B1, RN7SL774P, TP53I3, ARMC12, AC009902.3, NABP1, ARSK, DORIP1, RBM3, NDUFS3, AL158832.1, AGL, WDR47, APEX2, ENSG00000279368, CYP1B1, TRPM7, PIGP,
RFX1, ST7-AS1, NUP43, ATP8B1-AS1, MIGA2, ENSG00000177738, STARD10, CUL3, SPESP1, SLC60A2P1, REXO1, CELF2-AS1, ENSG00000277188, SCAMP3, COX20, DNAJC9-AS1, CFAP418-AS1, PDCD6IPP2, ZER1, FO704657.1, ENSG00000258539, LINGO1, IL16, TSPAN9, HSCB,
LTBP1, BUD31, PANK4, ADO, PPP1R37, RTTN, ENSG00000266913, BX072579.1, SGPP1, FAM114A2, TOM1, TAF4, CXorf58, SLC29A3, C19orf25, TRAPPC4, TM6SF1, NYAP1, AHSA2P, TNP2, H2AC25, MTRF1, YIPF5, ENSG00000237092, MMD,
ESRRA, ZNF468, GPSM2, SLC25A25, ENSG00000225813, AC232271.1, LINC01392, AL021878.2, ZNF503-AS2, AP001046.1, AC083880.1, AC018607.1, PITRM1, H2BC21, JMJD8, FASN, ZNF433, PSPC1, GLIPR2, COPS6, USP32, FMO5, DAPP1, ENSG00000227775, LINC01353,
CEMP1, DUS4L, GIT2, TSPAN32, ZBED6, SIGLEC17P, PNKP, PUF60, MOSPD1, SRSF6, DHX33, SLIRP, H1-5, PRC1, RN7SKP179, TMEM33, SPACA3, CCNL1, HDHD3, ENSG00000264860, ENSG00000262099, PTEN, SLC25A32, C12orf42, MACROD1,
ENSG00000133961, RNF103, LINC02762, KIF4A, MBOAT2, LINC00996, RPH3AL-AS1, COXFA4L3, CARD16, DDX11L2, PSMD11, FBH1, WEE2P1, AP005264.4, ASCC2, ARHGEF10, ENSG00000235532, LTBP3, HMGB3P27, CDKAL1, ERLIN2, CACNA1G, TPD52, ENSG00000273062, NCOA6,
ACTL6A, FRG1BP, FOXN3, CCL3-AS1, CD160, TAGAP-AS1, SLC39A1, VAV2, AC084082.1, HSD17B11, RNH1, TNFRSF10C, MIR2113HG, AL592295.4, RNPEPL1, MRE11, RING1, COMMD9, CYTH4, DERL1, SLFN12, TMEM70, ENSG00000283445, ENSG00000257252, GTF2H1,
MAPKAPK3, ENSG00000259522, RPS16P6, PFKP, PARAIL, MIR532, PPA1, MEX3A, ZNF407-AS1, ING3, NAA60, SEPHS1, IFRD2, GLA, ENSG00000229922, SPIRE2, ICAM3, ENSG00000271418, AC105935.1, ARHGAP31-AS1, PTGES2, SYK, ISOC1, NLRC3, RNF167,
OSBPL1A, DLGAP2, AC011468.5, NADSYN1, EIF4G2, DNAJC8, LNCOC1, EFL1, NSUN6, EIF2B1, MAP7D1, RPS15AP29, GOLGA7, ENSG00000125695, CDC42SE2, KCTD9, MRPL41, AC021422.1, OAZ2, INO80C, ENSG00000258957, YARS1, NDFIP1, ENSG00000244879, AARS1,
ELL2, MRPS34, ZNF318, ZNF512B, ANTKMT, ABCF1, OLMALINC, ENSG00000245904, AL355300.1, NES, ZNF773, DLGAP4, ANKRD13A, CTLA4, DPH6, THG1L, TMEM131, ARL5B, HDGF, LARP4, ZNF362, PTPRCAP, CFAP52, SELENOO, KIF3B,
ANKHD1-EIF4EBP3, ENSG00000280194, PCYOX1L, SLC35A5, CCDC186, LINC01116, DCAF17, LINC02389, BICRA-AS2, YBX3, COL6A4P1, MIR5087, TDRD3, TTC4, ADCY7, ELOC, ENSG00000260565, GZMB, CATSPER2P1, BBS9, ZNF311, HNRNPA1, SEC13, MECR, GATM,
SPART, ENSG00000261459, BNIP3L, ENSG00000226886, TMEM43, AL645608.1, ZNF702P, RB1CC1, LOC105370460, PEMT, ACSS1, ENSG00000260282, ENSG00000259130, FSTL3, ZDHHC4, PEX14, SPTBN5, ENSG00000264488, RNA5SP527, SORBS1, MIR3928, SUV39H2, ATXN2, SNHG21, HSD17B4,
ENSG00000231770, RSBN1, ZNF704, UCHL3, ATIC, ENSG00000212127, PARK7, ACSF3, MSTO1, SLC33A2, GAB2, JSRP1, ITGB6, QKI, MRPL18, KANTR, GZMM, RPL39, RNU6-163P, ENSG00000250299, LIMD2, GABPA, RNF215, DPP6, AC012157.2,
LINC01359, RASGRP3, NGLY1, SNRPN, TMEM263-DT, PLEKHA3, CUL7, TP53TG1, BTD, CDKL5, INKA1, SERPINE2, CNOT6L, ENSG00000259474, SLC7A6, AC093152.1, MADCAM1, C1orf56, NSRP1, ENSG00000267905, OCRL, BET1L, 7SK, RPS29P23, SLC25A11,
GNAO1-DT, LOC124903931, ENSG00000198106, NXF1, GNRHR2, SUPT5H, AC018761.3, SLC2A12, MTFR1L, PNKD, EIF2AK1, ENSG00000217825, AL158152.2, EOLA1-DT, DUS3L, SLC7A11, ARL14EP, SNORA3B, KCNH1, EXPH5, ENSG00000203761, ENSG00000273654, SPRY4, POLR2J3-UPK3BL2, PSD,
ENSG00000262633, RASSF4, ENSG00000258728, HRH2, RNU11, ENSG00000236252, BRD8, CCR4, PRR7, RPLP2, DNAJC18, CSRP2, SF3A1, ENSG00000214265, BTLA, ENSG00000103472, PPARA, LOC105372480, LINS1, GNAI3, ENSG00000223503, CDKN2D, DNMT3A, SDR42E1, MRPL4,
FES, ZNF345, POLR1H, PDE7B-AS1, RNY4, ZNF572, ENSG00000262587, BCL2L13, ENSG00000272967, SELENOM, XPR1, RHOG, ENSG00000228175, WDR25, CLDND1-AS1, CASP1, BMI1, PPP1R15A, ENSG00000229559, STARD3NL, RANGAP1, BCKDHA, MRTO4, RIF1, LOC105371279,
ENSG00000259475, RPL9, ALDH9A1, RN7SL363P, CCR10, IMP3, ZNF91, COQ10A, RBM14, MAP1LC3A, CFAP57, TYW5, DHPS, SMAP2, SLC66A3, GPC1, PARPBP, SSU72-AS1, FASTK, CEP70, ZMYM6, NSFL1C, CCR1, SLC41A1, UTP18,
BEND3, RPS17P7, AC092120.1, KRABD5, ACAP2, SLC7A5, ENSG00000249096, RBM47, ZNF749, HNRNPLL, HEATR5A, MIR1302-3, ENSG00000262495, ZNF586, GUK1, SLPI, SPHK2, MORF4L1, SLC9A9, FAM222A, ENSG00000273249, C1S, AC087239.1, SNRPE, TSNAX,
ZNF44, UNC50, NUDT18, ZNF438, NEDD4, SLC25A23, PLEKHH3, SNORD17, TRIM9, RPS19, OST4, MAPK8, P4HA2, ITPKB, AKR1B1, AL078612.1, RAB3GAP2, BCL2L1, TAP1, DHRS3, ZNF627, FAU, NAA25, ENSG00000223725, ARL17A,
ENSG00000238123, MSMP, SRSF3, LINC02731, SET, ZNF341, PDHX, LPCAT3, BRDT, HSPB9, SUN1, ENSG00000269800, DEXI, MSL3, ENSG00000234036, FRA10AC1, VEGFA, GIMAP3P, TRBV19, TMEM256, H2BC10, GPRASP1, CFAP20, ARL1, TLCD5,
PAQR8, ZCWPW2, AC073842.2, AC067930.1, CCNO, PHF12, CARD19, MIR933, CCAR1, AP005131.2, ISCA2, PPP1CB, TRPS1, PCYT2, LINC03009, LINC01775, ZFYVE19, HOXA6, ENSG00000261606, SLC4A7, KRT73-AS1, ST3GAL4, DSCR8, UFD1, C11orf58,
C8orf58, HSPA1B, RPS15AP16, KPNB1, TRIM24, CCDC13, RCOR2, KNL1, GCN1, OR7H1P, SIT1, LRRC27, UTP23, LOC100422497, RNU4-38P, UNK, NPIPB2, ZNF529, AC007384.1, SLC12A6, ARL5A, METTL23, LYSET, WNT10A, TNFSF12-TNFSF13,
ENSG00000231712, DYRK4, TXLNB, ZNF609, ENSG00000269921, MIR5091, CCDC3, ALG13, UFSP2, MIR4795, SELENOH, AC106028.2, HOPX, GNL3, ADAMTS7P4, SFT2D2, AC073655.2, FAM81A, MRPL15, HSBP1L1, LOC124900406, ENSG00000258777, IGHV1-18, LINC01227, TNFAIP8,
INPP5A, MIER1, RACGAP1, LOC124904631, USP7, WDR81, ANKAR, LAT, DENND3-AS1, C1orf105, BAG6, ENSG00000243495, FKBP1B, RNU4-74P, TBCD, RAB38, TEX10, SLC38A9, SPAG1, GUCD1, DDB1, DRAM1, ZNF616, HELZ2, ITGB2-AS1,
DHX57, RBM43, PIK3CG, LINC02288, THAP7-AS1, ENSG00000262660, OXR1, ILRUN-AS1, ZNF383, TTF1, SLC25A40, MICOS10-DT, PDE4D-AS1, CPLX3, RN7SL209P, ENSG00000234261, C4orf54, PARL, VRK1, ENSG00000262728, PPP2R5C, ROBO3, SAMD14, STK36, ST3GAL1,
MGAT3, AC012485.1, NPW, IL23A, ZNF488, KDM7A, SLC71A2, ZNF831, ENSG00000254240, RNMT, KCTD21-AS1, TMEM109, ENSG00000234620, CASD1, GDE1, PRMT6, DOT1L, ENSG00000272192, TTC12-DT, DDX6, MON2, SCYL2P1, AC007610.2, ECT2, PRKRA
